chr13 48536012 48538272
Mus musculus, miEAA, miRBase Cluster precursor

microRNAs (3):
- mmu-let-7a-1
- mmu-let-7d
- mmu-let-7f-1
